DAOY
Homo sapiens, Harmonizome dataset CCLE Cell Line Gene Mutation Profiles

The Daoy cell line was established in 1985 by P. F Jacobsen of the Royal Perth Hospital in Western Australia. The line was derived from biopsy material taken from a tumor in the posterior fossa of a 4 year old boy. (Experimental Factor Ontology, EFO_0005698)

Set type: cell line
Association: gene-cell line associations by mutation of gene in cell line
Measurement: gene mutation by hybrid capture sequencing

Genes (79):
ACACA, AKAP9, DOCK3, NEK3, ADAM28, MAPKBP1, FN1, ILK, RBPJ, HIF1A, EDN1, PIK3C2G, FLI1, RPS6KA5, MAF, CLTCL1, MAP3K14, PRKDC, ABL2, ROBO2, COQ8A, LRP2, GRIA3, ALPK2, TP63,
ATP11A, KSR2, MAML3, AKAP12, CHL1, NCAM1, VEGFC, EPHA6, ITPR2, HDAC2, ACOXL, RAD21, TEC, STK25, CDK11B, ETV1, HNF1A, BCL9, NPR1, KLK7, CHD9, MMP8, EWSR1, PIK3R1, FZD1,
ADGRB3, CNTRL, DNAH8, MAP2K3, NR1H2, AXIN1, BTG1, PMS1, TSHR, PGR, PAX3, TRPS1, MAPK7, PGGT1B, ALPK1, HIPK1, COL3A1, FGFR3, ITK, CYLD, GUCY2C, CEP43, NOTCH4, MAP3K1, ISG15,
NCOA3, STK31, TP53, ATRX
